fucose metabolic process
Mus musculus, Gene Ontology annotations

The chemical reactions and pathways involving fucose, or 6-deoxygalactose, which has two enantiomers, D-fucose and L-fucose.

Identifier: GO:0006004
Synonyms: fucose metabolism
Parent terms: is a hexose metabolic process
Child terms with annotated genes: L-fucose metabolic process (2)
Aspect: biological process
Evidence codes: IBA biological aspect of ancestor; IDA direct assay; IEA electronic annotation; ISO sequence orthology; TAS traceable author statement

Genes annotated directly (4):
- Fuca1 (fucosidase, alpha-L- 1, tissue): involved in, IEA; IBA; ISO
- Fuca2 (fucosidase, alpha-L- 2, plasma): involved in, IEA; IBA; ISO
- Fuom (fucose mutarotase): involved in, IDA PMID:17602138; IDA PMID:19524593; IBA; IEA
- Pofut1 (protein O-fucosyltransferase 1): acts upstream of or within, TAS PMID:11524432

Further genes annotated to more specific terms (2):
Hsd17b14, Fpgt
